Organism: Drosophila melanogaster
Source: Alliance of Genome Resources curated wild-type expression

Genes expressed here (8):
- Trhn (Tryptophan hydroxylase neuronal): (adult stage, in situ reporter) PMID:26344091; (adult stage, in situ reporter) PMID:31393878; 5 more
- eg (eagle): (first instar larval stage, in situ reporter) PMID:9425141; (embryonic stage 16, in situ reporter) PMID:14973268; 1 more
- Ddc (Dopa decarboxylase): (third instar larval stage, immunohistochemistry) PMID:9425141; (adult stage, immunohistochemistry) PMID:21808003; 11 more
- vvl (ventral veins lacking): (embryonic stage 16, immunohistochemistry) PMID:7828848; (embryonic stage 15, immunohistochemistry) PMID:7828848
- speck (speck): (adult stage, immunohistochemistry) PMID:32955431
- 5-HT1A (5-hydroxytryptamine (serotonin) receptor 1A): (adult stage, immunohistochemistry) PMID:21808003
- SerT (Serotonin transporter): (adult stage, in situ reporter) PMID:29321732; (adult stage, in situ reporter) PMID:26344091
- Hn (Henna): (adult stage, in situ reporter); (adult stage, in situ reporter) PMID:26344091

Further genes annotated to more specific terms (20):
- Gad1 (Glutamic acid decarboxylase 1)
- Kr (Kruppel)
- Vmat (Vesicular monoamine transporter)
- en (engrailed)
- esg (escargot)
- hkb (huckebein)
- ple (pale)
- zfh2 (Zn finger homeodomain 2)
- ChAT (Choline acetyltransferase)
- fru (fruitless)
- Delta (delta)
- TrpA1 (Transient receptor potential cation channel A1)
- eve (even skipped)
- dimm (dimmed)
- EcR (Ecdysone receptor)
- nub (nubbin)
- Abd-B (Abdominal B)
- hb (hunchback)
- amn (amnesiac)
- Ilp7 (Insulin-like peptide 7)

Structure: serotonergic neuron
Any neuron (FBbt:00005106) that is capable of some serotonin secretion, neurotransmission (GO:0060096).
Identifier: FBbt:00005133
Synonyms: 5-HT neuron; serotonin neuron
Parent terms: is a aminergic neuron
Child terms with annotated genes: serotonergic IP neuron (4); serotonergic LP neuron (6); adult serotonergic neuron (17); larval serotonergic neuron (12); serotonergic SE neuron (3); serotonergic SP neuron (4); serotonergic thoracic neuron (4)
